# GO0019902 phosphatase binding

Organism: Rattus norvegicus
Source: miEAA, miRWalk GO mature

microRNAs (2):
rno-miR-23b-3p, rno-miR-290
